# mantle zone of DG

Organism: Mus musculus
Source: Enrichr library Allen Brain Atlas
Set type: genes expressed above or below the brain average in a brain structure
Resource: http://www.brain-map.org/

Up-regulated or higher (599):
Dcc, Abi1, Acer3, Actr3, Adcy5, Add3, Adora2a, Aff4, Ahcyl2, Aif1l, Aifm1, Ak4, Ak5, Aldh1l2, Aldoc, Alk, Alppl2, Amacr, Ankmy1, Anxa11, Ap3b1, Ap4m1, Apobec4, Araf, Arf6,
Arhgap39, Arhgef25, Arid1b, Arpc5, Arsb, Arx, Asphd2, Aspn, Atg4a, Atp8b3, Auts2, Avp, B3galnt1, B4galt4, Bbs10, Bcl11b, Bcr, Bik, Birc7, Bmper, Boll, Bop1, Btbd3, Btbd9, C10ORF10,
C11ORF94, C19ORF38, C19ORF52, C1ql2, C21ORF91, C4ORF26, C6ORF165, C6ORF201, C6ORF211, Ca12, Cacna1h, Camkk1, Carmil1, Cbfb, Cblb, Cbx5, Ccbe1, Ccdc85a, Ccnb1, Ccnj, Ccrl2, Cd200r1, Cd44, Cd5, Cdc23,
Cdc42ep2, Cdh4, Cdh9, Cdk12, Cdk20, Cdk4, Cdo1, Cgn, Chad, Clca2, Cldn8, Cldnd2, Clock, Clstn2, Clvs2, Cmtm7, Cnih2, Cnih3, Cog4, Col11a2, Colgalt1, Cox15, Cpa3, Cpne5, Cpox,
Cpsf6, Cpsf7, Crabp1, Cramp1, Crisp2, Crispld1, Crlf1, Crtc1, Csrp1, Scp2, Cttn, Cul2, Cul9, Cuzd1, Cwc15, Cxcl12, Cyp7b1, Cys1, Cyth1, Cyth2, Dab1, Dars1, Dcaf1, Dcaf17, Dcbld1,
Ddah1, Ddx55, Dennd10, Dennd2b, Dhrs13, Dhx30, Dhx33, Dlx6, Dnai1, Dock10, Drc11, Drd1, Drd2, Drd3, Drd5, Dscaml1, Dsp, Dyrk1b, Eaf2, Eapp, Ebf4, Ecel1, Edem2, Edn1, Ehd1,
Ehd3, Eif4e3, Elfn1, Elp2, Eno4, Enox2, Epha7, Epn2, Eppin, Epx, Ergic2, Ern1, Evx2, Exoc6, Eya2, Ezh1, Ezr, F2rl1, Fabp1, Fabp4, Fam114a2, Fat4, Fau, Fbxo34, Fbxo41,
Ffar3, Fgd6, FLJ22184, Foxk1, Frmd8, Fstl5, Fyco1, Fyn, Gabrg1, Gabrr2, Gad1, Gad2, Galnt17, Galr1, Gbx1, Glis3, Gmppa, Gnai3, Gnal, Gnaq, Gng10, Gnmt, Gpc4, Gpc5, Gpd2,
Gpr6, Gpr83, Gpr88, Gprin3, Gpx1, Gpx7, Grin2a, Gse1, Gsta3, Gtf2h5, Gtf3a, Gtf3c5, Haus4, Hdac1, Hebp1, Hexb, Hfm1, Hhipl1, Hnrnpab, Hspb8, Htr1b, Htr4, Htr7, Hydin, Iapp,
Idh1, Ifi204, Ifit1bl2, Igfals, Il17a, Il1r1, Il1rap, Il1rl2, Il36g, Il4, Inf2, Inpp1, Insyn2a, Ip6k2, Ipo13, Ippk, Iqgap2, Isl1, Islr2, Isoc1, Itch, Itgal, Kbtbd7, Kcng3, Elk1,
Kcnj2, Kcnj6, Kcnq5, Kctd12, Kctd3, Kctd4, Kctd6, KIAA1244, KIAA2022, Kif18a, Klf13, Klhl10, Klhl5, Kprp, Kptn, Lamb3, Lancl3, Lats2, Lck, Lct, Lenep, Lhfpl2, Lhx6, Lin7c, Lingo2,
Lman2l, Lmo1, Lonrf3, Lrp1b, Lrrc55, Lrrtm4, Lyst, Lzic, Magi3, Magt1, Map3k2, Map3k4, Mapk3, Mas1, Maz, Mbd5, Mcm4, Mcm6, Med12l, Med13, Megf10, Megf11, Mettl22, Mfap3, Mfng,
Mib1, Mindy3, Mmd2, Mmp12, Mme, Mn1, Mgat1, Morc3, Mpdz, Mpzl1, Mrgprx2, Mri1, Mrps16, Mrtfa, Mta2, Mthfd2l, Mtmr1, Mtmr12, Mybph, Myl6b, Nadk, Nanos1, Ncaph, Ncor1, Ncor2, Nfia,
Ngfr, Nhsl1, Ninl, Nmt1, Nop58, Npc2, Nphp1, Nprl3, Npy2r, Nr1i3, Nr2f2, Nr3c2, Nr4a3, Nrg2, Nrp1, Nsa2, Nsd3, Nsun7, Ntf3, Ntrk1, Nudcd2, Nup188, Nupr1, Ocm, Olig1,
Or10v1, Or5ar1, Or6a2, Orai2, Otof, Otop3, Otos, Otud7b, Oxt, Pa2g4, Pabpc1, Pabpc4, Pafah2, Papolb, Pbld1, Pbx3, Pcdh20, Pcdhb3, Pcgf6, Pde10a, Pdia2, Pdyn, Pfn1, Pglyrp1, Pgm5,
Pheta2, Pik3cb, Pik3ip1, Pim2, Pip5k1a, Pip5k1b, Pitpnm2, Pkia, Plec, Plekha2, Plekhb1, Pnmt, Poli, Polr1f, Polr1g, Postn, Ppfia2, Ppp1r10, Ppp1r13b, Ppp1r2, Ppp6r3, Ppwd1, Prdm5, Prox1, Prr12,
Prrt4, Prss46, Psapl1, Psma1, Psme3, Ptpn13, Ptpra, Pygo1, Qpct, Rab8b, Rack1, Ralgapa2, Rasal2, Rasd2, Rasl10a, Rasl11a, Rbm15, Rchy1, Recql5, Rem2, Rere, Rfx3, Rgs2, Rgs20, Rgs9,
Rhebl1, Rhoh, Ric8b, Riok2, Rlf, Rmi1, Rnaseh2c, Rnf114, Rnf19a, Rnf4, Rpap2, Rpl22, Rplp0, Rps10, Rps15a, Rps17, Rps7, Rpusd3, Rras2, Rubcnl, S100g, Safb2, Samd5, Sap30bp, Scn5a,
Sdcbp, Sdhc, Sdk1, Sema3c, Sema5a, Serpina9, Sertad4, Setd2, Setd5, Sfswap, Sftpd, Sgsm2, Sh3bp5, Sh3gl1, Sh3yl1, Shisa6, Shkbp1, Shprh, Sipa1l2, Sipa1l3, Siral2, Skic8, Slc10a1, Slc10a4, Slc15a2,
Slc16a8, Slc17a2, Slc17a8, Slc18a3, Slc1a7, SLC22A24, Slc23a1, Slc25a13, Slc25a32, Slc28a3, Slc32a1, Slc36a2, Slc39a2, Slc39a6, Slc3a1, Slc44a5, Slc4a7, Slc6a15, Slc7a14, Slpi, Smarca5, Smarcad1, Smarcd2, Smc5, Smoc2,
Snrnp40, Sntg1, Sorbs1, Sowaha, Spata9, Spink8, Spns2, Spsb2, Srek1, Sri, Srsf10, Sstr1, St6galnac3, St7, Stim2, Stox2, Stxbp6, Sybu, Syce1, Syde2, Syt17, Syt6, Sytl5, Tac2, Tacr1,
Tacr3, Tada1, Tap2, Tbc1d16, Tcerg1, Tcf21, Tcp11x2, Tdo2, Tdrd3, Tecta, Tff1, Tgfb2, Thbs3, Tkfc, Tle1, Tmcc1, Tmed9, Tmem108, Tmem164, Tmem213, Tmem239, Tmem65, Tnfaip8l3, Tnfrsf25, Tnni1,
Tnr, Tnrc6c, Tomm34, Tpst1, Trim26, Trim50, Trpc6, Trpm3, Trps1, Tsc2, Tsga10ip, Twsg1, Ube2g2, Ube2l6, Ubxn4, Ufsp1, Uhrf2, Ung, Upf1, Usp47, Vps13b, Vps13c, Vps26c, Vwa3b, Wdpcp,
Wdr12, Wdr5, Wfs1, Wipi2, Wnt3a, Xpr1, Xrn1, Yipf1, Yme1l1, Zbtb20, Zcchc7, Zdhhc4, Zeb2, Zfp641, Zfp667, Zfp90, Zfpm2, Zhx1, Zhx2, Zkscan1, Zmym4, ZNF189, ZNF444

Down-regulated or lower (593):
Dennd2c, Or52d1, ZNF395, Abhd8, Zfp846, Rasa4, Hexim2, Gpr179, Sowahb, Ubxn11, Fzd2, Atm, Kif5a, Psme3ip1, Utrn, Septin4, Col11a1, Gata3, Recql5, Cldn11, Pkd2l1, Clec1a, Mitd1, Nup153, Orai2,
Plcb4, Hao2, Kazn, Mastl, Intu, Pcgf3, Vwa5b2, Pias3, Sema6a, Pus7l, Sh3pxd2a, Gatm, Rcan2, Elovl1, Grm3, Slc12a3, Tppp3, Lrrc27, C19ORF24, Vax2, Cacna2d2, Mtfp1, Atp4a, Bbs1, Pacs2,
Mbd2, Clint1, SERPINB1, Spen, Tead1, Tmem214, Ltc4s, Tbc1d8b, Chchd10, Camta2, Zfp142, Zfp652, Kcnj6, Itgb4, Chm, Col16a1, Tpbg, Polk, Trim66, Sik3, Plcxd2, Nme5, Klhl34, Carmil3, Crkl,
Mapk13, Arid5a, Dnase1l1, Ethe1, Hacd1, Prr18, Ndrg1, Osbpl9, Hdac7, Rab20, Sgpp2, Pid1, Grip2, Bcl10, Mab21l1, Oprl1, Susd2, Vamp3, Adamts2, Igf2r, Slc39a9, Msl1, Gpx5, Hhatl, Bsdc1,
Ttc39a, Lgmn, Nkg7, Eif3k, Rhbdf1, Casp9, Kank4, Gng11, Gjc3, Psmc2, Susd3, Mbp, Jak3, Xcl1, Adam11, Ntrk3, Yars2, Gimap8, Ociad1, Taf1d, Hes1, Mapk6, Galnt9, Barx2, Fpgt,
Lztfl1, Myo10, Ankrd34b, Hecw1, Zfp407, Serac1, Dand5, Pgc, Sdf2, Cdyl2, Ros1, Mfsd12, Hip1r, Blvra, Hnf4a, Fgf23, Mavs, Lrrc8a, Igfbp5, Ubl4a, Rbm38, S100a10, Unc5b, Plcd4, C17ORF53,
Rtf1, Cngb3, Grin3a, Drc10, Etfb, Srsf11, Myc, Kctd9, Itga2b, Zcchc12, Wwox, Lypd6b, Mier3, Anxa11, Minar1, Pip5kl1, Slc6a9, C2ORF72, Ank1, Cyp7a1, Vegfb, C10ORF88, Caskin2, Phf20, Otp,
Fbxo2, Ssbp3, Itga10, Slc6a11, Scamp3, C4ORF33, Grb7, Pak4, Tsc22d4, S100b, Clcn5, Ints11, Ache, Rcor2, Hsf4, Cnga4, Hcn2, Ltbp3, Adss1, Nrn1, Grb10, Vat1, Dgke, E2f4, Resp18,
Nova1, Dmac2, Dhrs13, Dnlz, Nt5dc3, Galr1, Insig1, Got1l1, Gltp, Suds3, Samd4, Plg, Jrkl, Omg, Tesk1, Ep300, Farsa, Fam20c, Dus4l, Mmaa, Snrnp35, Rasgrp2, Zkscan6, Siglece, Psmc3,
Col24a1, Kcnt1, Fam81b, Slc8a3, Prune2, Eml2, Fggy, Slc30a9, Fsd1, Asb5, Bmal1, Atmin, Cmtm5, Stxbp1, Pvalb, Akap12, Dpp10, Bcap31, Dao, Nap1l2, Hoxd8, Rnf144a, Lman1l, Scarb1, Astn2,
Prr5l, Vps13a, Galc, Hkdc1, Mc3r, Sh2d1b1, Adrm1, Cryab, Pigz, Tmem63a, Nap1l3, Plk5, Ankrd2, Trmu, Elmo1, Rassf2, Dok4, Paip2b, Sv2c, Fgf12, Adamtsl2, Fsip2, Exoc5, Tfpi, Nr1d1,
Ccdc97, Usp53, Slc38a12, Hjurp, Gabrg1, Bcl2, Slc20a1, Nup210, Abcb9, Cspp1, Rhoj, Arhgef15, Utp3, Lig3, Ankrd24, Gabra3, Zdhhc16, Ets1, Tmem150c, Fut4, Kcnj3, Rgs17, Aspa, Pars2, Cdc42ep3,
Alms1, Inpp5f, Kat8, Igsf21, Ccdc28b, Cept1, Hmgb4, Nsd3, Ift27, Efna5, Cd99l2, Ptcra, Mccc1, Slc7a10, Nvl, Adamts4, Ntm, Ralb, Plp1, Aanat, Lgr5, Mcf2, Catsper2, C4ORF50, Npc1,
Ubr1, Qdpr, Esyt1, Lrrc49, Sdcbp, Kat5, Hes7, Chaf1b, Spmap2, Adamts12, Glb1l, Tmem39a, Xrra1, Tmem163, Cimap1d, Spp1, Snn, Ahctf1, Cdc26, Kdm6a, Trpm2, Zdhhc9, Snx8, Ramp2, Nap1l5,
Nherf2, Tcea3, Adora3, Mthfsd, Zbtb4, Gfral, Marchf4, Plekhh1, Gtf3c2, Mmrn2, Col5a3, Adamts17, Acat2, Eif5a2, Snrpd3, Cdh18, Dpm2, Mars2, Gtf2a1, Cebpg, Gkap1, Tymp, Slc16a5, Med24, Yif1a,
Rabif, Uchl5, Whrn, Greb1l, Grm2, Bin3, Camsap3, Veph1, Rims2, Suox, Fbxo3, Rims4, Sesn3, Dmxl1, Tmem94, Abat, Cog5, Slc32a1, Apln, Plk4, Pde3b, Rec8, Ankfn1, Jkamp, Col27a1,
Necab3, Rps10, Th, Hs6st2, Cadm4, Kcnh7, Tpra1, KIAA0930, Fcho2, Sarm1, Rbpj, Sprr1a, Nol4, Slbp, Rnf41, Ehmt2, Cd34, Mafk, Nynrin, Mobp, Lhx5, Cubn, Cit, TNFRSF10A, Cimip2b,
Mrpl19, Tapt1, Ncor1, Gria4, Incenp, Tbc1d4, Myof, Kcnmb1, Myh14, Septin2, Tnks2, Thap4, Pycr1, Tacr3, Hlx, Vit, Cldn9, Mog, Alg1, Prokr2, Podxl2, Anxa5, Hipk3, Chrm2, Ephb3,
Dlk1, Arhgef10, Sorcs1, Abcc12, Fa2h, Rnf222, Gap43, Tubd1, Adamtsl3, Sox10, Apc2, Tyw2, Ddt, Isg15, Mest, Lamtor3, Pla2g6, Ube3c, Kcnj10, Entpd3, Foxa1, Lpin1, Il11ra1, Rnd1, Eya4,
Pcsk2, Gpr153, Atp1b3, Casp8ap2, Ehmt1, Tmem74, Cdh7, Fgf13, Sec24b, Isl1, Gpr180, Esrrg, Tfap2d, Slc67a1, Usp15, Aifm3, mt-Nd3, Sgo2a, Iqcj, Plk3, Enpp2, Rabgap1, Pacsin3, Enpp6, Abca2,
FAM127C, Emx1, Ret, Ctnna3, Laptm4a, Spef1, Dydc2, Sdr39u1, Slc16a9, Myb, Pik3c2b, Cdhr3, Etv3, Pcdh11x, Exosc4, Upf2, Nrsn2, Clybl, Arl2, Erg, Il1r2, Entr1, Eml1, Rhog, Pak1ip1,
Pbx3, Grp, Cxcl3, Slc5a1, Zmat3, Glrb, Stk38l, Hoxc6, Acly, Arhgap17, Foxk2, Mag, Syt2, Clec11a, Sc5d, Ift54, Fam53c, Arhgap36, Lrig1, Atp5mf, Mlx, Abhd4, Traf5, Slc22a4, Snx17,
Tmem41b, Washc4, Polr2a, Prodh2, Nsmaf, Pacc1, Dct, Coro2a, Slc38a1, Sema3f, Klrb1, Glra1, Kcnq2, Peg10, Ubr4, Arhgef10l, Amy2b, Ndufa6, Fkbp6, Uap1l1, Irx3, Gabrq, Dusp10, Cdk5, Gtf2ird1,
Scn4b, Chmp2b, FAM127A, Slc7a13, Gask1a, Bysl, Aard, Fhod3, Selenon, Coro6, Ncoa7, Psme3, Vat1l, Gpx3, Gpr6, Pigv, Grm8, Klhl14
